Npm2 (nucleophosmin/nucleoplasmin 2)
Mus musculus, RegNetwork

Targets (2):
- Rnf2 (ring finger protein 2)
- Zar1 (zygote arrest 1)
